Organism: Xenopus tropicalis
Source: Alliance of Genome Resources disease annotations
Evidence codes: IEA electronic annotation

Associated genes (68):
- ace (angiotensin I converting enzyme): marker via orthology, IEA based on ACE (Hsa)
- ace2 (angiotensin converting enzyme 2): marker via orthology, IEA based on ACE2 (Hsa)
- adam33 (ADAM metallopeptidase domain 33): marker via orthology, IEA based on ADAM8 (Hsa)
- adam9 (ADAM metallopeptidase domain 9): marker via orthology, IEA based on ADAM9 (Hsa)
- agr2 (anterior gradient 2, protein disulphide isomerase family member): marker via orthology, IEA based on AGR2 (Hsa)
- alb (albumin): marker via orthology, IEA based on ALB (Hsa)
- anxa2 (annexin A2): marker via orthology, IEA based on ANXA2 (Hsa)
- anxa5 (annexin A5): marker via orthology, IEA based on ANXA5 (Hsa)
- apoc1 (apolipoprotein C-I): marker via orthology, IEA based on APOC1 (Hsa)
- bmi1 (BMI1 proto-oncogene, polycomb ring finger): marker via orthology, IEA based on BMI1 (Hsa)
- calr (calreticulin): marker via orthology, IEA based on CALR (Hsa)
- cbx7 (chromobox 7): marker via orthology, IEA based on CBX7 (Hsa)
- cckar (cholecystokinin A receptor): marker via orthology, IEA based on CCKAR (Hsa)
- cckbr (CCKBR cholecystokinin B receptor): marker via orthology, IEA based on CCKBR (Hsa)
- ccnd1 (cyclin D1): marker via orthology, IEA based on CCND1 (Hsa)
- cd40 (CD40 molecule, TNF receptor superfamily member 5): implicated via orthology, IEA based on CD40 (Hsa)
- cdk6 (cyclin-dependent kinase 6): implicated via orthology, IEA based on CDK6 (Hsa)
- cdkn1a (cyclin-dependent kinase inhibitor 1A): marker via orthology, IEA based on CDKN1A (Hsa)
- cldn4 (claudin 4): marker via orthology, IEA based on CLDN4 (Hsa)
- dnmt1 (DNA methyltransferase 1): marker via orthology, IEA based on DNMT1 (Hsa)
- egf (epidermal growth factor): marker via orthology, IEA based on EGF (Hsa)
- faslg (Fas ligand): marker via orthology, IEA based on FASLG (Hsa)
- fgf2 (fibroblast growth factor 2): marker via orthology, IEA based on FGF2 (Hsa)
- fscn1 (fascin actin-bundling protein 1): marker via orthology, IEA based on FSCN1 (Hsa)
- hdac1 (histone deacetylase 1): marker via orthology, IEA based on HDAC1 (Hsa)
- igf1r (insulin like growth factor 1 receptor): marker via orthology, IEA based on IGF1R (Hsa)
- il4r (interleukin 4 receptor): marker via orthology, IEA based on IL4R (Hsa)
- ins (insulin): marker via orthology, IEA based on INS (Hsa)
- kdm2b (lysine (K)-specific demethylase 2B): marker via orthology, IEA based on KDM2B (Hsa)
- krt7 (keratin 7): marker via orthology, IEA based on KRT7 (Hsa)
- l1cam (L1 cell adhesion molecule): marker via orthology, IEA based on L1CAM (Hsa)
- LOC100490385 (glutathione S-transferase P 1): marker via orthology, IEA based on GSTP1 (Hsa) | implicated via orthology, IEA based on GSTP1 (Hsa)
- LOC100495232 (mucin-3B): marker via orthology, IEA based on MUC3A (Hsa)
- LOC100495470 (mucin-5AC): marker via orthology, IEA based on MUC5B (Hsa)
- LOC101730710 (glutathione S-transferase P 1): marker via orthology, IEA based on GSTP1 (Hsa) | implicated via orthology, IEA based on GSTP1 (Hsa)
- LOC105948365 (uncharacterized LOC105948365): marker via orthology, IEA based on IL4R (Hsa)
- LOC108647333 (mucin-2-like): marker via orthology, IEA based on MUC5AC (Hsa)
- LOC116409832 (mucin-3B-like): marker via orthology, IEA based on MUC3A (Hsa)
- LOC116410964 (HEAT repeat-containing protein 1-like): implicated via orthology, IEA based on HEATR1 (Hsa)
- mcm7 (minichromosome maintenance complex component 7): marker via orthology, IEA based on MCM7 (Hsa)
- mdm2 (MDM2 proto-oncogene): implicated via orthology, IEA based on MDM2 (Hsa) | marker via orthology, IEA based on MDM2 (Hsa)
- men1 (menin 1): marker via orthology, IEA based on MEN1 (Hsa)
- met (MET proto-oncogene, receptor tyrosine kinase): marker via orthology, IEA based on MET (Hsa)
- mgmt (O-6-methylguanine-DNA methyltransferase): implicated via orthology, IEA based on MGMT (Hsa) | marker via orthology, IEA based on MGMT (Hsa)
- mmp2 (matrix metallopeptidase 2): marker via orthology, IEA based on MMP2 (Hsa)
- mmp9.2 (matrix metallopeptidase 9 gene 2): marker via orthology, IEA based on MMP9 (Hsa)
- muc1 (mucin 1, cell surface associated): marker via orthology, IEA based on MUC1 (Hsa) | implicated via orthology, IEA based on MUC1 (Hsa)
- muc17 (mucin-3B-like): marker via orthology, IEA based on MUC3A (Hsa)
- muc4.2 (mucin 4 gene 2): marker via orthology, IEA based on MUC4 (Hsa)
- muc5ac (mucin 5AC, oligomeric mucus/gel-forming): marker via orthology, IEA based on MUC5AC (Hsa)
- nme2 (NME/NM23 nucleoside diphosphate kinase 2): marker via orthology, IEA based on NME1 (Hsa)
- ntrk3 (neurotrophic receptor tyrosine kinase 3): marker via orthology, IEA based on NTRK3 (Hsa)
- palld (palladin, cytoskeletal associated protein): marker via orthology, IEA based on PALLD (Hsa)
- pax6 (paired box 6): marker via orthology, IEA based on PAX6 (Hsa)
- pms1 (PMS1 homolog 1, mismatch repair system component): implicated via orthology, IEA based on PMS1 (Hsa)
- pparg (peroxisome proliferator activated receptor gamma): marker via orthology, IEA based on PPARG (Hsa)
- rnf2 (ring finger protein 2): marker via orthology, IEA based on RNF2 (Hsa)
- rxra (retinoid X receptor alpha): marker via orthology, IEA based on RXRA (Hsa)
- serpina1 (serpin peptidase inhibitor, clade A (alpha-1 antiproteinase, antitrypsin), member 1): marker via orthology, IEA based on SERPINA1 (Hsa)
- smad4 (SMAD family member 4): marker via orthology, IEA based on SMAD4 (Hsa)
- smo (smoothened, frizzled class receptor): implicated via orthology, IEA based on SMO (Hsa)
- tgfb1 (transforming growth factor beta 1): marker via orthology, IEA based on TGFB1 (Hsa)
- tgfbr2 (transforming growth factor beta receptor 2): marker via orthology, IEA based on TGFBR2 (Hsa)
- thbs1 (thrombospondin 1): implicated via orthology, IEA based on THBS1 (Hsa) | marker via orthology, IEA based on THBS1 (Hsa)
- tmprss3 (transmembrane serine protease 3): marker via orthology, IEA based on TMPRSS3 (Hsa)
- tsc2 (TSC complex subunit 2): marker via orthology, IEA based on TSC2 (Hsa)
- tymp (thymidine phosphorylase): marker via orthology, IEA based on TYMP (Hsa)
- vhl (von Hippel-Lindau tumor suppressor): implicated via orthology, IEA based on VHL (Hsa)

Further genes annotated to more specific terms (33):
akr7a2, ccne1, ccne2, cd59, cdk4, e2f1, eif5a2, foxm1, fubp1, glipr2, got1, hras, hspa8, kras, krasl, LOC100497187, nras, pik3cg, pik3r2, pld1, ptprb, ptprm, rac1, rala, smad10,
smad2, tgfb2, tgfbr1, tp53, tp63, tp73, vegfd, vnn1

Disease: pancreatic ductal carcinoma
A pancreatic carcinoma located in the pancreatic duct.
Identifier: DOID:3587
Synonyms: ductal carcinoma of the pancreas; duct cell carcinoma of the pancreas; malignant neoplasm of duct of Wirsung; Pancreas Duct-Cell Carcinoma; Pancreas Duct-Cell Carcinomas; pancreatic ductal carcinomas
Parent terms: is a pancreatic carcinoma; is a Ductal Carcinoma
Child terms with annotated genes: pancreatic ductal adenocarcinoma (38)
